Organism: Homo sapiens
Source: Enrichr library PFOCR Pathways 2023
Set type: genes read from a pathway figure of a published paper
Resource: https://pfocr.wikipathways.org/

Genes (12):
GRB2 MTOR SRC STAT3 HGF AXL RAC1 CRKL MET CDC42 CD44 GAB1

Gene list: PMC3936406 F1
Study: PMC3936406
